# ZNF419 (zinc finger protein 419)

Organism: Homo sapiens
Source: ChEA3, ARCHS4 co-expression library
Content: the 300 genes whose expression follows the factor's most closely across public RNA-seq samples

Co-expressed genes (300):
CA5A, ZBTB8B, ZNF793, CFAP74, FAM221A, ZBTB8A, HNRNPA1P54, SLC35E3, ZNF713, TSLIG3C, ZNF26, TLCD2, TRIM73, GTF2IRD2, ZNF891, ZNF556, MPV17L, ZNF445, NPFFR1, TRIM72, HCAR1, PCDHB1, TCF23, GEMIN6, RPS6KA5,
KIR3DX1, SHOX, TMEM266, ZNF554, ZNF506, P2RX5-TAX1BP3, AP4S1, MORN3, ZNF70, MCF2L2, HERC2P8, CCNB3P1, ZC3H8, ZNF774, ZNF850, HERC2P5, ZNF383, ZNF665, BTBD7P1, PKD1L2, WTIP, CCDC122, RILPL1, RBM22P2, FAM227A,
PDE11A, C5AR2, BCAS4, NMNAT1, ZNF382, PGBD4, ZNF791, SLC9A4, TMEM192, GDPGP1, ACBD7, LRRC57, ZNF431, ZNF8, ATP1A4, OPA3, GANAB, PDZD7, CNR2, TCEANC2, RNFT2, PCDHA4, PEX26, METTL21A, HINFP,
U2AF2, NUGGC, SLC25A16, PDCD6IPP2, AGO3, OR7D2, PCDHGA6, MOGAT3, GABPB2, SPIRE2, ZBTB25, PSPN, OLA1P3, USP8, LINC02210, NDUFV3, KIF6, ZNF716, DMAC2L, SUZ12P1, MRPS17P1, ADGRD2, AP1M1, ZNF320, CATSPERG,
ZNF674, CACNA1D, BLTP2, EIF4G1, IZUMO2, SCAND2P, ATXN7L3, ZNF829, UPF1, KCTD19, SPRYD4, SZRD1, ISY1-RAB43, LRRC59, OPRD1, TSLIG1, APH1A, METTL2B, TSPAN10, FBXL20, CNKSR3, ACOT11, ZNF785, PLA2G4C, HTN1,
PDE4C, SH2D3A, PPP5D1P, FAM120A, SPATA6L, ORC4, SCLY, TFAP4, LHFPL5, HYPK, ASB3, TRAF7, NUCB1, ZNF557, IFT22, PRRC2A, TMEM212, FLII, MINK1, PAAF1, MOGS, SLC25A45, XKR9, SLC27A5, TOGARAM2,
SHISA9, C2CD3, LRRC74B, PLEKHD1, ZNF843, XKR4, CFAP92, MGAT4C, DAPK2, RAB1B, FAM228B, MARVELD3, XPNPEP3, ZNF99, WDR1, EXOSC6, ZNF726, TMEM105, FBXO48, NACC1, PRPF19, ZNF101, WDPCP, ZNF37BP, DAND5,
ZDHHC24, PCBD2, SLC26A8, HDGF, MTO1, MAST1, POLR2J3, RPAIN, GALR1, RAD23B, CYSLTR1, TMEM213, PRR19, IDO2, CCDC30, SLC36A2, CFAP69, ZBTB3, RAB35, HNRNPUL2-BSCL2, ZDHHC15, CYP27C1, KCNG4, DNAL1, ADAMTSL3,
INPPL1, AMD1P4, PCDHA9, ABCA9, RPP14, SND1, P4HB, MTFMT, SPINK9, EFCAB11, TCTN2, F2RL3, AKT1, SEC61A1, SPATA17, MPLKIP, SLITRK5, PTGR2, CABP4, LASP1, SMG5, MTND4P30, CA5B, STPG1, CLN5,
HDLBP, NOP9, NFE2L1, RPLP0P2, YIPF4, BAG6, CLN3, CEP43, CACNA1A, LYRM4, PXMP4, GLB1L3, ZNF773, INTU, POLN, INTS1, CMC2, NELFB, USHBP1, PRKCSH, EFCAB12, LYRM7, CLUH, PKM, TRMT9B,
ZKSCAN3, HYKK, FAM177A1, ZNF490, ASPA, ZNF519, LRRC36, MDM4, ALG14, EEF2, PTGES3L, NOL9, NMTRS-TGA3-1, IGHD1-1, IGHD1-14, IGHD1-20, IGHD1-26, IGHD1-7, IGHD1OR15-1A, IGHD1OR15-1B, IGHD2-21, IGHD4-11, IGHD4-17, IGHD4-23, IGHD4-4,
IGHD4OR15-4A, IGHD4OR15-4B, IGHD5-12, IGHD5-18, IGHD5-24, IGHD5-5, IGHD5OR15-5A, IGHD5OR15-5B, IGHD6-13, IGHD6-19, IGHD6-25, IGHD6-6, IGHD7-27, IGHVIII-22-2, TRBD1, TRDD1, TRDD2, TRDD3, TRIM60P10Y, SLC52A1, ELOCP4, RHBG, MAS1, PPP6R1, EIF4H
